Organism: Gallus gallus
Source: Gene Ontology annotations
Aspect: molecular function
Evidence codes: IEA electronic annotation

Genes annotated directly (1):
- LOC107049269: enables, IEA

GO term: glycine N-acyltransferase activity
Catalysis of the reaction: acyl-CoA + glycine = CoA + N-acylglycine.
Identifier: GO:0047961
Parent terms: is a amino acid acyltransferase activity
